Organism: Drosophila melanogaster
Source: FlyEnrichr library GO Biological Process GeneRIF
Set type: genes linked to the term through PubMed papers that mention both

Genes (21):
- Sema2b (Semaphorin 2b)
- Lar (Leukocyte-antigen-related-like)
- p53 (p53)
- pbl (pebble)
- RhoGEF2 (Rho guanine nucleotide exchange factor 2)
- aub (aubergine)
- Rab1 (Rab1)
- Ptp69D (Protein tyrosine phosphatase 69D)
- PlexB (Plexin B)
- Rhau (RHAU helicase)
- sqh (spaghetti squash)
- tum (tumbleweed)
- RhoGEF3 (Rho guanine nucleotide exchange factor 3)
- Mctp (Multiple C2 domain and transmembrane region protein)
- DAAM (Dishevelled Associated Activator of Morphogenesis)
- ct (cut)
- wisp (wispy)
- kn (knot)
- Sce (Sex combs extra)
- sau (sauron)
- nanos (nanos)

Set: protein stabilization (GO:0050821)
